Gene set: PMC7338441-41419 2020 2723 MOESM3 ESM.docx-0-AKT3 AKT3
Species: Homo sapiens
Database: Enrichr library Rummagene kinases
Study: PMC7338441
Set type: gene sets mined from supplementary tables of open-access papers
Resource: https://rummagene.com/

Genes (60):
MDM4, SUZ12, EMSY, HOXB13, NTRK3, CASP8, NEGR1, NOTCH4, PTPRO, SESN3, ERBB3, TYRO3, RUNX1T1, SRSF2, SOS1, ETV1, HDAC1, SMAD2, SLC34A2, FLT1, PHOX2B, DDR1, CHEK2, GNAQ, UGT1A1,
NQO1, CDA, PPARG, H3C15, BRCA1, RNF43, XPO1, RAD51B, MAP3K1, CD70, CDKN1A, KMT2A, PIK3R3, BCL2L1, TOP1, ETV4, CTNNA1, MPL, H3C13, INPPL1, KAT6A, PRKCI, H3C14, LRP1B, IGF1R,
FGF23, MTOR, PARP3, ARID1B, GABRA6, RBM10, FANCF, DUSP4, AXIN1, TERT
